PROP1 (PROP paired-like homeobox 1)
Homo sapiens, ChEA3 tissue library, lymphatic

Content: genes co-expressed with the factor in samples of this tissue

Co-expressed genes (300):
HTR1A DRD5P2 RP11-798K23.3 TEKTL1 SLC22A6 CT476828.21 CT476828.5 CDC27P1 RP5-965K10.3 USP17L9P CT476828.20 DUX4L33 GOLGA6L2 KRTAP10-4 PRKACG RP11-332P22.2 PRAMEF6 RP11-432M8.5 FAM47DP TPRX2 KRTAP10-12 RP11-147B8.4 RP11-24M17.5 IFNL2 RP11-6B19.3
OR52A1 PPP1R2C PPP1R26P5 SPATA31A3 RP11-404K5.2 POM121L12 RP11-989E6.11 OR6U2P RP13-279N23.2 TRIM64DP AC009299.4 GOT1L1 SLC29A4P2 MYMK RP11-536C10.11 RP11-715L17.1 ZCCHC12 PPP1R26P3 CHMP4BP1 CATSPER4 SPATA31E2P OR4K8P DUX4L19 RP11-565H13.3 NCAN
KRTAP10-13P RP11-529A4.12 PRR30 OTOP2 OR2H5P ANKRD55 RP11-80F22.8 LL0XNC01-16G2.1 RSPH6A MTND2P6 FAM166AP5 CH17-248H7.3 DEFB118 OR11G2 U82671.8 DUX4L17 SPEM2 WBP1LP6 CDC27P3 CNGA3 REXO1L6P KRT17P3 OR8U3 KRTAP10-10 LRRC30
TGM6 EOLA1 HTR3D MMD2 EPGN AC116050.1 RPL5P21 FAM231A OR7C2 HNRNPCL3 NPY4R IL2 POU3F4 CXorf66 FAM47B PBX4 KRT127P RP3-406C18.2 NOBOX HTR3E CCNHP1 FAM47A SALL4P2 OR51V1 KRTAP12-4
TAAR5 OR1E3 RHO RP11-622C24.1 GPR139 RP13-150K15.1 CATSPERD RP1-281H8.3 AF146191.8 OPTC GAS2L2 KLK12 SLC22A14 ASS1P4 TMEM114 USP17L2 XXBAC-B33L19.10 RP11-702C7.2 DEDD2 CEND1P1 TBC1D21 SESN1 CGB2 RP11-485B17.10 GUSBP6
GPR32 RPL23AP56 C17orf107 CYP2A13 RP11-104C4.2 TNRC18P2 HSPH1 KRT76 RPSAP71 AREG RP11-467N20.7 OR10Q1 FAM90A24 RGCC CYP46A4P OR1I1 RP11-564C4.4 RP11-493E3.2 RP11-20B24.3 BSNDP4 SPPL2C ZAN OBP2B ABC9-43961700F1.1 RP11-184C23.1
TRIM51JP RP11-76E16.2 IFNL4P1 SLC22A8 CCT8L2 NPAP1P7 NLRP13 MUC7 CCNH KRTAP10-3 PRKAG3 TSPYL2 MUC2 FAM90A13 PRSS54 CACNA1I OR51F2 NANOS2 GOLGA6L6 OR2A14 OR6B2 RP11-293B20.2 KRTAP13-1 MYCLP1 OR56A5
DUX4L26 OR4L1 SPANXD PRR20A PRR20B PRR20D PRR20E OR4C10P TRIM77 SPANXN1 SPANXA1 SPANXA2 RP11-358N4.3 RADX RP11-63K6.5 PRNT PRAMEF25 MTATP6P15 OR10S1 FEZF1 SIGLEC27P CIMIP4 STOML3 OR14I1 GPR148
COTL1P1 PDLIM1P3 OR56A4 OR6K6 OR5A1 KRT3 TMIGD1 RP3-474G15.1 OR10J3 MED15P5 KRTAP10-11 OR2T4 OR5A2 OR8A1 PPP6R2P1 KRTAP3-2 ZSWIM5P3 SPATA31A6 DUXAP5 RP11-56P9.10 OR4C5 SERPINA13P OR4K1 PIRT IRX1P1
IQCF4P USP17L11 OR4B1 TMEM132D OR1F2P MSRB1P1 LRIT1 RP11-692E14.1 CABP5 RP11-261B23.1 OR10J1 RP11-1379J22.7 RHBDF1P1 BEX5 RP11-405F3.2 PAK5 VWA3A OR2G2 DEFB112 EVX1 IL9RP2 BCAS2 AC005034.2 SPAG11A ZNF331
KRTAP10-8 RPS26P43 TRAV4 FAM90A15 RP11-206P5.2 RP11-72M10.5 ABCD1P3 RP11-1217F2.17 CRYBG1 ACTRT1 PRB1 RP4-551E13.2 CSHL1 NKAIN1P1 MBD3L3 GRXCR2 OR6C3 STRA8 WNT10B CLRN2 OR52R1 AC004911.2 OR10A7 CCDC63 HCN4
TEX13B PRAMEF15 MUC12 TAS1R2 FBN3 PABPC1P12 CST9L OR4C9P LCN9 CPNE9 GUCY2D CASP1P2 CLVS2 LHX5 SYT6 SPATA31C2 OR1S2 RGPD1 RP11-395C17.1 CPA5 NPSR1 PLA2G4B OR9A4 CKBP1 UGT2A2
